Hypothyroidism
Homo sapiens, Harmonizome dataset DISEASES Curated Gene-Disease Association Evidence Scores 2025

A deficiency of thyroid hormone. (Experimental Factor Ontology, EFO_0004705)

Set type: disease
Association: gene-disease associations by integrating evidence from manual literature curation
Measurement: association by literature curation

Genes (20):
SLC26A4, TRHR, IRS4, PAX8, IYD, KMT2D, TSHB, NKX2-1, NKX2-5, GLIS3, TSHR, THRA, TG, IGSF1, FOXE1, DUOX2, SLC5A5, DUOXA2, TPO, TBL1X
